# tRNA wobble adenosine to inosine editing

Organism: Nakaseomyces glabratus CBS 138
Source: Gene Ontology annotations
Aspect: biological process
Evidence codes: IEA electronic annotation

The process in which an adenosine at position 34 of a tRNA is post-transcriptionally converted to inosine. The wobble nucleoside of the tRNA sequence  (position 34) corresponds to the first position of the anticodon.

Genes annotated directly (2):
- CAGL0A00847g: acts upstream of or within, IEA
- CAGL0H07733g: acts upstream of or within, IEA

Identifier: GO:0002100
Parent terms: is a tRNA wobble base modification; is a adenosine to inosine editing
